PMC2835907__F3
Homo sapiens, Harmonizome dataset PFOCR Pathway Figure Associations 2023

Synopsis of FGFR2b-mediated dermal-epithelial signaling in keratinocytes and sebocytes of sebaceous glands (Pathway Figure Optical Character Recognition, )

Study: PMC2835907
Link: https://pfocr.wikipathways.org/figures/PMC2835907__F3.html
Set type: pathway

Genes (8):
- AR (androgen receptor)
- EGF (epidermal growth factor)
- EGFR (epidermal growth factor receptor)
- FGF10 (fibroblast growth factor 10)
- FGF7 (fibroblast growth factor 7)
- IGF1 (insulin like growth factor 1)
- IGF1R (insulin like growth factor 1 receptor)
- SHH (sonic hedgehog signaling molecule)
